Organism: Homo sapiens
Source: DSigDB
Evidence: PubChem bioassay activity

Targets (1):
- PPARG (peroxisome proliferator activated receptor gamma): Potency 11.8823 uM

Compound: Talniflumate
